# icam

Organism: Homo sapiens
Source: Harmonizome dataset GeneRIF Biological Term Annotations
Set type: biological term
Association: gene-biological term associations from literature-supported statements describing functions of genes
Measurement: association by literature curation

Genes (8):
- ICAM5 (intercellular adhesion molecule 5)
- ICAM1 (intercellular adhesion molecule 1)
- SELP (selectin P)
- SELE (selectin E)
- VCAM1 (vascular cell adhesion molecule 1)
- SELL (selectin L)
- ICAM2 (intercellular adhesion molecule 2)
- CXCL8 (C-X-C motif chemokine ligand 8)
